# negative regulation of hippo signaling (GO:0035331)

Organism: Rattus norvegicus
Source: miEAA, GO Annotations indirect mature

microRNAs (2):
rno-miR-24-3p rno-miR-350
